# CCR4-NOT transcription complex (CNOT)

Organism: Homo sapiens
Source: HGNC gene groups

Members (12):
CNOT1, CNOT10, CNOT11, CNOT12, CNOT2, CNOT3, CNOT4, CNOT6, CNOT6L, CNOT7, CNOT8, CNOT9

Identifier: HGNC group 1023
